ESR2 (estrogen receptor 2)
Homo sapiens, ChEA3 tissue library, circulatory

Content: genes co-expressed with the factor in samples of this tissue

Co-expressed genes (300):
ANKS4B, ZBP1, RP11-10O17.1, RSKR, TOGARAM2, C12orf60, GPLD1, CA5A, GIPR, RP11-111M22.2, NPFFR1, LRRC74B, TMEM33, PCDHGA8, TFAP4, UQCRHL, SEPTIN14, ZNF385C, GSTO2, SEC14L6, PLA2G4D, CYP1A2, CHDH, CEP43, ZBTB8B,
PGBD4, EML6, AC007040.11, CYP3A5, CDKL1, TRIM72, SLC4A5, SDK2, AC000367.1, TTYH1, TMC4, ZNF493, KCNA7, ZNF662, ACSF3, ZFAND4, CHST12, ZNF665, ZNF273, IBA57, ZNF660, METTL21A, C1orf167, SMYD4, MDM4,
ABHD18, BCORP1, AC010287.1, RP11-307A17.2, RP11-484L7.1, FRRS1L, OPRD1, PXYLP1, ZNF169, CTCFL, DENND2C, ZNF835, IGKV2D-40, RP11-231P20.2, ZNF969P, MEIOC, FUT9, ST8SIA1, PTCHD1, MAS1, RP11-286N22.8, COL19A1, RP5-1198O20.5, TRDJ4, C16orf54,
VWA5B1, VENTX, ALG14, ILDR2, RNF157, TMEM266, PLA2G2D, FOXL2NB, CFAP97D1, NANOG, SUZ12P1, EFCAB11, ZNF385D, GPM6B, TLR10, ZNF208, TRAPPC2, NUBPL, ZNF713, RP11-762H8.2, DMAC2L, SPATA17, PIAS2, ZNF540, MOBP,
ZNF891, CAMK2B, MCF2L2, ZBTB8A, ZNF345, MARVELD3, NABP1, AC079395.1, VDAC1P8, NOVA1, CCR4, CFAP251, MRLN, MTPAP, ZNF268, BSND, SRARP, CABP4, SNRPCP17, ACVR2B, NOS2P3, DR1, RC3H1, HMGB3P16, SFI1,
RPL35AP12, PCDHGB8P, RIC3, ZNF284, ECT2L, CYP4F8, ETNK1, SLC24A4, GDAP2, ADRB1, PHACTR3, ZNF826P, ZNF382, SAG, SCIN, AP000648.6, MTND6P33, RP11-215I16.1, RP11-769N21.2, RP11-846F4.10, RP11-90P16.1, YPEL5P1, FZD3, FBXO48, CTC-479C5.12,
AICDA, KLK11, CNR2, CFAP68, SH2D3A, AP003068.18, GCNT3, ADGRF1, MYO18A, KIR3DX1, ZNF121, SFXN2, MEFV, LMO3, SLC25A45, MACC1, ANK3, ERBB3, RP11-480D4.5, TSLIG3C, CFP, NCOA1, EXOSC6, ZNF66, ADGRD2,
EIF4E, NCMAP, HYKK, OR9K2, IZUMO1, ZNF566, KCNJ14, BCL2L14, C10orf67, KLHL33, DCAF4L1, GANC, MYO15A, AC156455.2, CHST5, NR6A1, CDC20B, PTGR3, ETFBKMT, PAN3, TSPAN19, PATJ, CTD-2521M24.4, ZNF101, RP11-687F6.4,
RP11-475F14.1, NUDT6, PCDHB1, NT5DC3, ATP1B2, MOGAT3, FFAR2, KLLN, ANKS1B, RPL32P3, CA6, TTPA, GAN, ZNF333, RPP14, ONECUT3, UBE2D4, SRGAP1, BACH2, SLC36A2, SRGNP1, ZNF462, GPR83, FAM76A, IGHV3OR16-9,
MTR, RP11-208C17.4, THRB, TMEM68, ATP6V0A2, AC002429.5, PPM1K, PER2, ZNF674, NCAM1, BHLHE23, OR1X1P, OR2E1P, RP11-142I2.1, RO60, MTND4LP17, CCDC158, SAR1B, GPR157, LUZP2, TPM4P1, CXADR, ACTR3C, ABHD1, DUSP19,
KRT17P6, FZD5, MTHFD2P1, SSR1P1, WDR31, LIN28A, GVQW1, ZNF286B, CHRNA7, CLUHP1, SLC3A1, ZNF556, AC009310.1, KCNG4, ARIH1, CCNB3P1, CA5B, ADCY2, RP11-583F24.5, IGHVII-31-1, OR5H8, RP1-81D8.6, RP4-701O16.5, CROCCP3, TMEM209,
LRRC57, CRPPA, RHD, HOGA1, MAP3K13, SLC15A1, C3orf70, MTND4LP12, TTC22, AC073135.4, ELAPOR1, SLC30A4, ZNF7, FAM221A, ZKSCAN3, ZNF527, TRMT9B, HOMER2, RPSAP36, FBXO24, RP11-185O21.1, MASP2, XPNPEP3, SLC24A2, RFFL
